Set: collagen biosynthetic process
Species: Danio rerio
Database: FishEnrichr library Phenotype GeneRIF Predicted zscore
Set type: genes predicted for the term from their co-expression with genes already linked to it

Genes (77):
smyhc1, cav1, fgf10a, itgb1a, boc, ltbp3, fgfr2, adgrg6, aldh1a3, itga8, col1a2, pdgfrb, adgra2, cldnk, mdka, and1, col18a1a, pax2a, lrp5, fbn3, fn1a, tmc2a, piezo1, fgf10b, pcsk5a,
cdh2, kremen1, svep1, lamb1a, mmp15a, mmp14b, cavin1b, col1a1b, itgav, erbb3a, cdon, hmcn2, lum, lama5, dpt, col4a6, s100s, rbm24a, creb3l2, angptl2b, vwa2, meis1b, jag1b, myo18aa, notch2,
col4a5, agrn, sox9a, itga6b, myo6b, sptan1, tmc1, fras1, ptch2, tbx2b, sparc, col1a1a, sox21a, mmp14a, six1b, notch3, mmp2, sfrp2, tgfb1a, thbs4b, gfi1aa, erbb2, ntn2, atoh1a, vclb,
hapln1a, slc17a8
